# L3MBTL1 (L3MBTL histone methyl-lysine binding protein 1)

Organism: Homo sapiens
Source: ChEA3 tissue library, osteoblast
Content: genes co-expressed with the factor in samples of this tissue

Co-expressed genes (300):
FCSK, HDAC6, NEIL1, PARP6, ABCD4, STAG3L5P, ELMOD3, TRIM22, RABL2A, AKAP8L, CFLAR, TRIM52, TUBGCP6, AMT, STAG3L3, UBAP1L, UNC13D, RP11-574K11.31, SEC31B, MAN2C1, SGSM2, CROCCP3, JMJD7-PLA2G4B, MMP25, WDR59,
FBXO44, PLEKHM1P1, NSUN5P1, GTF2IP12, BTBD19, MST1, CDK5RAP3, LTB4R2, GSDMB, ZNF37BP, SRSF5, DMWD, DDX17, CCDC57, PNISR, PROM2, CCDC40, RSRP1, C3orf62, GPT, PLIN4, PAN2, MIB2, MZF1, ZNF316,
PILRB, WDR97, CCDC159, DNHD1, AHSA2P, PHYKPL, BDH2, WDR73, CCDC78, LUC7L, TBC1D29P, MRNIP, EPS8L2, GRIPAP1, YJEFN3, ZNF875, NOXA1, RSKR, TRIM73, LETMD1, ZFTRAF1, LMNTD2, AP1G2, SPG7, TTLL3,
AP000347.2, EZH1, CREBZF, CARINH, LCAT, ING5, ADAMTS13, FAM229A, USP6, SLC25A34, ZNF276, NEK8, NISCH, PLA2G4B, POLN, EIF4A2, LTB4R, KIFC2, WHAMMP3, PCMTD2, AGAP4, SMPD3, PAQR6, SH3GLB2, ZBTB48,
SUPT7L, THTPA, CARNS1, APBB3, TBC1D3L, TRPV1, ZNF76, HDAC10, NTN5, NADSYN1, SLC22A5, EGFL8, AC234582.1, TMEM80, RP11-411B6.6, CFAP70, CUL9, MYCBPAP, RBM5, CSPG4P12, HERC2P9, TMEM198B, PBXIP1, ATG16L2, ISCU,
RPL32P3, TBC1D10C, ANKRD13D, ARMH1, LY6G5B, VMAC, DMPK, CCNL2, CROCC, UBE2Q2P1, STAG3, SNRNP70, DUSP22, AF011889.5, D2HGDH, NPEPL1, MBTD1, TRMT10B, ASIC3, POLR1HASP, RRN3P1, INHA, CCDC162P, C20orf204, FAM193B,
GSTM2, SCARF1, SCNN1D, MOV10L1, RHBDL1, NRIP2, LENG8, CYTH2, LRRC4B, SLC34A3, TLCD2, N4BP2L2, SYNGAP1, GIGYF1, PI4KAP2, SLC2A11, CTC-479C5.12, TSC2, P4HTM, SMARCC2, TMUB2, SGK2, STAG3L1, KCNT1, BBS1,
PYROXD2, PLA2G6, ZNF251, LUC7L3, NBEAL2, CDK10, DTX3, RABL2B, MYO15B, NICN1, PKD1P1, LMBR1L, HECTD4, ZNF83, SLC25A27, WDR27, ANKZF1, PCED1A, ZNF767P, GALT, TRAF1, CATSPER2, KMT5C, PKD1P6, FAM131A,
BBC3, TBC1D3B, DNAH1, RNPC3, BRICD5, CBFA2T2, CHKB, RP4-800G7.2, RP11-5A19.5, C12orf76, ZNF606, RBM39, EFHC1, TMEM67, PLEKHH3, EDA2R, PSORS1C1, SRSF6, SPATA18, ECHDC2, BBS2, HYPK, DRC3, CES4A, WTIP,
RP3-449O17.1, RP11-949J7.8, DPH7, EXD3, SCART1, HEMK1, CEL, MST1P2, DNASE1, CSAD, CD37, RECQL5, IKBKB, TEN1-CDK3, JUND, ZNF692, EME2, RAB11FIP1, TNK1, RBM6, NBPF9, ACAP3, MICALL2, GBA2, TTC14,
WBP1, BAZ2A, SH2B1, TNK2, ZNF333, TRIM38, QTRT1, CALCOCO1, STAT2, CDAN1, PGGHG, TMEM63A, DUSP28, NSUN5P2, PRICKLE4, FADS3, STK36, PGS1, MTERF2, PPWD1, RNF44, ZNF345, ABCC5, FBF1, FAM227A,
COQ8B, PHF10, RP11-33O4.2, RBL2, WASH5P, DGKA, PLCD3, GOLGA8R, SMARCD3, CCDC180, GLI4, ABI2, GFOD3P, IFT27, MST1L, TRIM56, EP400P1, RHOF, TCEA2, LPAR2, KHNYN, BTG2, IZUMO4, HOOK2, CLASRP
